bundle of His cell to Purkinje myocyte communication by electrical coupling
Homo sapiens, Gene Ontology annotations

The process that mediates signaling interactions between a bundle of His cardiac muscle cell and a Purkinje myocyte by transfer of current between their adjacent cytoplasms via intercellular protein channels.

Identifier: GO:0086054
Synonyms: bundle of His cardiac muscle cell to Purkinje myocyte communication by electrical coupling
Parent terms: is a cell communication by electrical coupling involved in cardiac conduction; is a bundle of His cell to Purkinje myocyte communication
Aspect: biological process
Evidence codes: IEA electronic annotation; IMP mutant phenotype; ISS sequence or structural similarity

Genes annotated directly (2):
- GJA5 (gap junction protein alpha 5): involved in, IMP PMID:22247482; ISS; IEA
- TBX5 (T-box transcription factor 5): acts upstream of positive effect, ISS
